Organism: Homo sapiens
Source: Enrichr library Rummagene signatures
Set type: gene sets mined from supplementary tables of open-access papers
Resource: https://rummagene.com/

Labelled up (20):
RORA, PDLIM5, LPIN2, TUBA4A, TRIM25, TENM4, ARAP1, ACVR1B, IRAK1, MAPKAPK2, HSPG2, KCNMA1, JUND, ARID1B, TRPM7, NTN1, KIF5C, UTRN, SUN2, CELSR2

Gene set: PMC9538974-JCB 202111137 TableS3.xlsx-AD16 EX527 Up Genes GO BP-Unnamed 97
Study: PMC9538974
